Organism: Escherichia coli K-12
Source: Gene Ontology annotations
Aspect: biological process
Evidence codes: IDA direct assay; IMP mutant phenotype

Genes annotated directly (1):
- ccmF (holocytochrome c synthase CcmF component): involved in, IMP PMID:19629033; IDA PMID:24397552; IMP PMID:9237661

GO term: cytochrome c-heme linkage
The linkage of cytochromes and other heme proteins to heme.
Identifier: GO:0018063
Synonyms: cytochrome c-haem linkage
Parent terms: is a protein-heme linkage; is a cytochrome complex assembly
